congenital muscular dystrophy without intellectual disability
Homo sapiens, GenCC gene-disease validity submissions

Identifier: MONDO:0018279

Genes (4):
- CRPPA (CDP-L-ribitol pyrophosphorylase A): supportive (autosomal recessive, Orphanet) PMID:23288328
- FKRP (fukutin related protein): supportive (autosomal recessive, Orphanet) PMID:21397493
- FKTN (fukutin): supportive (autosomal recessive, Orphanet) PMID:21397493
- POMT1 (protein O-mannosyltransferase 1): supportive (autosomal recessive, Orphanet) PMID:21397493
